Organism: Homo sapiens
Source: miEAA, miRPathDB Reactome mature

microRNAs (4):
hsa-miR-125a-5p, hsa-miR-3138, hsa-miR-6505-5p, hsa-miR-3977

microRNA set: Platelet sensitization by LDL
